Organism: Candidozyma auris
Source: Gene Ontology annotations
Aspect: molecular function
Evidence codes: IEA electronic annotation

Genes annotated directly: enables, IEA (18):
CJI97_002585, CJI97_004963, CJI97_001669, CJI97_001377, B9J08_004489, CJI97_004848, B9J08_003069, CJI97_002589, B9J08_004687, B9J08_001902, B9J08_004220, CJI97_004765, B9J08_002206, CJI97_001576, CJI97_002563, B9J08_001924, B9J08_004604, CJI97_003141

Further genes annotated to more specific terms (169):
B9J08_000064, B9J08_000090, B9J08_000107, B9J08_000136, B9J08_000142, B9J08_000185, B9J08_000196, B9J08_000254, B9J08_000346, B9J08_000461, B9J08_000554, B9J08_000604, B9J08_000605, B9J08_000632, B9J08_000699, B9J08_000823, B9J08_000855, B9J08_001081, B9J08_001278, B9J08_001686, B9J08_001922, B9J08_002072, B9J08_002073, B9J08_002277, B9J08_002601,
B9J08_003023, B9J08_003089, B9J08_003248, B9J08_003249, B9J08_003273, B9J08_003313, B9J08_003368, B9J08_003369, B9J08_003393, B9J08_003582, B9J08_003755, B9J08_003910, B9J08_003919, B9J08_003953, B9J08_003996, B9J08_004146, B9J08_004391, B9J08_004431, B9J08_004499, B9J08_004672, B9J08_004754, B9J08_004956, B9J08_005099, B9J08_005144, B9J08_005145,
B9J08_005150, B9J08_005230, B9J08_005253, B9J08_005336, B9J08_005382, CJI97_000070, CJI97_000096, CJI97_000112, CJI97_000141, CJI97_000147, CJI97_000187, CJI97_000206, CJI97_000212, CJI97_000219, CJI97_000255, CJI97_000461, CJI97_000555, CJI97_000556, CJI97_000568, CJI97_000572, CJI97_000606, CJI97_000607, CJI97_000634, CJI97_000698, CJI97_000699,
CJI97_000712, CJI97_000714, CJI97_000728, CJI97_000729, CJI97_000772, CJI97_000841, CJI97_000896, CJI97_000974, CJI97_001018, CJI97_001064, CJI97_001066, CJI97_001298, CJI97_001328, CJI97_001478, CJI97_001488, CJI97_001525, CJI97_001820, CJI97_001912, CJI97_002016, CJI97_002159, CJI97_002370, CJI97_002483, CJI97_002512, CJI97_002531, CJI97_002546,
CJI97_002583, CJI97_002614, CJI97_002622, CJI97_002655, CJI97_002659, CJI97_002834, CJI97_002841, CJI97_002864, CJI97_002995, CJI97_003032, CJI97_003082, CJI97_003094, CJI97_003162, CJI97_003199, CJI97_003207, CJI97_003320, CJI97_003323, CJI97_003324, CJI97_003325, CJI97_003348, CJI97_003349, CJI97_003363, CJI97_003388, CJI97_003406, CJI97_003459,
CJI97_003468, CJI97_003603, CJI97_003633, CJI97_003669, CJI97_003678, CJI97_003708, CJI97_003730, CJI97_003752, CJI97_003770, CJI97_003829, CJI97_003830, CJI97_004017, CJI97_004069, CJI97_004087, CJI97_004102, CJI97_004111, CJI97_004135, CJI97_004209, CJI97_004249, CJI97_004303, CJI97_004437, CJI97_004454, CJI97_004495, CJI97_004617, CJI97_004666,
CJI97_004691, CJI97_004780, CJI97_004953, CJI97_005040, CJI97_005042, CJI97_005073, CJI97_005082, CJI97_005088, CJI97_005183, CJI97_005234, CJI97_005236, CJI97_005312, CJI97_005335, CJI97_005363, CJI97_005396, CJI97_005407, CJI97_005419, CJI97_005435, CJI97_005465

GO term: structural molecule activity
The action of a molecule that contributes to the structural integrity of a complex.
Identifier: GO:0005198
Parent terms: is a molecular_function
Child terms with annotated genes: structural constituent of ribosome (152); structural constituent of cell wall (3); structural constituent of cytoskeleton (3); structural constituent of nuclear pore (2); structural constituent of chromatin (9)
